# chromatin (part 2 of 2)

Organism: Homo sapiens
Source: Gene Ontology annotations
Aspect: cellular component
Evidence codes: HDA high-throughput direct assay; IBA biological aspect of ancestor; IC inferred by curator; IDA direct assay; IEA electronic annotation; IGI genetic interaction; IMP mutant phenotype; ISA sequence alignment; ISS sequence or structural similarity; NAS non-traceable author statement; TAS traceable author statement

The ordered and organized complex of DNA, protein, and sometimes RNA, that forms the chromosome.

Genes annotated directly: located in, ISA, continued:
ETS2, SREBF1, MXI1, SP9, SATB2, ETV4, BACH1, FOXQ1, ELF2, PPARA, DUX4L2, HNF4G, LHX1, ZBTB32, SP2, CREB3L2, PITX2, TCF21, TSHZ2, HOXB2, FOXN1, NR1I3, NKX2-4, POU2F2, PAX5,
DRGX, FOXE3, MNX1, ATF7, RXRG, SOX7, SOX30, PBX3, MEIS3, SMAD6, SOX15, ELK3, FOSL2, KLF12, HOXC6, DBP, ZBED1, OSR1, OLIG3, EN2, UNCX, TEAD1, KLF6, ZEB1, CDX2,
DUX4L5, NR5A1, GATA1, GSX2, ZNF740, LEUTX, HLF, TFAP2C, FOXJ1, HESX1, CREB3, ASCL5, CDX4, OTP, MITF, SPIB, FOXM1, EN1, IRF9, ALX4, PAX3, NR2C2, UBP1, DLX4, FOXJ3,
ADNP, SOX12, FOXD4L1, FIGLA, DBX2, HOXA9, ZC3H6, SIM2, ISL2, CEBPG, FOXO6, HOXD8, LHX2, VENTX, ZFHX4, DMRT1, HOXC5, FOXR1, FOSB, SREBF2, ZFPM1, TGIF1, HEY2, SP4, GRHL2,
CDX1, FOXP3, LBX2, EMX1, ZBED2, TAL2, BARX2, DMRTA1, FOXA1, DLX6, TPRX1, TGIF2LX, LHX9, TEF, ISX, SOX21, STAT5A, TFAP2B, NEUROD6, HNF1B, ZNF446, DEAF1, RAX, DUX4L6, EVX2,
ZBTB37, NR1I2, DLX1, TFCP2L1, HOXB1, NEUROD1, PITX1, GSC2, TLX1, DLX2, EPAS1, CUX2, POU4F2, NFYC, KLF11, SP6, OTX1, HMX1, RORA, NKX6-3, NKX2-3, RFX1, FOXD4L4, THAP1, ELF5,
POU3F1, MEF2D, BARHL1, CSRNP1, TSHZ3, ELK1, NR1H2, DPRX, KLF14, ERG, DUXA, HOXA10, NFXL1, SP7, CREB5, SIX1, GMEB1, RFX5, CIC, RHOXF2B, BATF2, HES4, FEV, HNF4A, HOXD10,
VSX1, HMX2, IRX6, FOXD4, AHRR, HOXB6, PAX7, NR2C1, FOXI1, NFX1, LMX1A, HOXB7, HOXA5, ZFPM2, EGR3, RAX2, SIX4, POU2F1, BACH2, HOXD4, E2F5, GCM1, ETV7, E2F8, KLF17,
HOXB5, FOXA2, NFYA, FOXL2, MYOG, ATF1, EBF1, ATF5, NOTO, SOX3, SRY, DBX1, NKX3-2, MAFA, BATF3, SOX4, HOXC9, HEY1, KLF8, FERD3L, IRX3, FOXN3, EHF, FOXD2, ASCL4,
KLF16, OTX2, FOXC2, NR5A2, TFE3, HELT, MYT1L, ATOH7, DUX4L3, OLIG1, ARNT2, ZBTB22, NKX1-2, TFAP2E, EBF2, NFE2, HOXD12, LBX1, BHLHA9, HMBOX1, LHX8, PAX2, NEUROG2, ELF3, ZHX1,
HES7, NFKB2, HHEX, HOXA4, KLF3, SOX11, EGR4, HSF2, ZNF487, HOXD9, NPAS3, NEUROG3, ZNF705A, KLF13, THRB, ATF3, DMRTC1, KLF7, SMAD9, MAFB, FOXC1, RUNX1, IRX4, BATF, SMAD7,
MLXIP, KLF15, PROX2

Genes annotated directly: is active in, IBA (87):
- AKIRIN2 (akirin 2)
- NAP1L3 (nucleosome assembly protein 1 like 3)
- TRIM66 (tripartite motif containing 66)
- SMARCA5 (SNF2 related chromatin remodeling ATPase 5)
- RBL1 (RB transcriptional corepressor like 1)
- UXT (ubiquitously expressed prefoldin like chaperone)
- KDM4A (lysine demethylase 4A)
- CHD6 (chromodomain helicase DNA binding protein 6)
- VRTN (vertebrae development associated)
- TCF7L1 (transcription factor 7 like 1)
- ZMIZ2 (zinc finger MIZ-type containing 2)
- TCF7 (transcription factor 7)
- PRR3 (proline rich 3)
- STAG3 (STAG3 cohesin complex component)
- KDM4E (lysine demethylase 4E)
- NSD3 (nuclear receptor binding SET domain protein 3)
- ALKBH7 (alkB homolog 7, RNA demethylase)
- KAT6A (lysine acetyltransferase 6A)
- CHD2 (chromodomain helicase DNA binding protein 2)
- KDM4F (lysine demethylase 4F (putative))
- KDM5A (lysine demethylase 5A)
- AKIRIN1 (akirin 1)
- TSPYL3 (TSPY like 3)
- PIAS1 (protein inhibitor of activated STAT 1)
- TSPY4 (testis specific protein Y-linked 4)
- TBX21 (T-box transcription factor 21)
- KDM3A (lysine demethylase 3A)
- TRIM33 (tripartite motif containing 33)
- TSPY2 (testis specific protein Y-linked 2)
- TSPY10 (testis specific protein Y-linked 10)
- TSPYL6 (TSPY like 6)
- CHD7 (chromodomain helicase DNA binding protein 7)
- HNRNPDL (heterogeneous nuclear ribonucleoprotein D like)
- RB1 (RB transcriptional corepressor 1)
- BRDT (bromodomain testis associated)
- PIAS2 (protein inhibitor of activated STAT 2)
- KDM5D (lysine demethylase 5D)
- KDM5B (lysine demethylase 5B)
- NAP1L2 (nucleosome assembly protein 1 like 2)
- CHD3 (chromodomain helicase DNA binding protein 3)
- YY2 (YY2 transcription factor)
- HR (HR lysine demethylase and nuclear receptor corepressor)
- NAP1L1 (nucleosome assembly protein 1 like 1)
- PIAS4 (protein inhibitor of activated STAT 4)
- KDM3B (lysine demethylase 3B)
- NSD1 (nuclear receptor binding SET domain protein 1)
- SMC2 (structural maintenance of chromosomes 2)
- CHD5 (chromodomain helicase DNA binding protein 5)
- SMARCA1 (SNF2 related chromatin remodeling ATPase 1)
- NSD2 (nuclear receptor binding SET domain protein 2)
- NAP1L4 (nucleosome assembly protein 1 like 4)
- LEF1 (lymphoid enhancer binding factor 1)
- FAM111B (FAM111 trypsin like peptidase B)
- KAT6B (lysine acetyltransferase 6B)
- TSPYL2 (TSPY like 2)
- TSPYL5 (TSPY like 5)
- KDM4D (lysine demethylase 4D)
- HNRNPAB (heterogeneous nuclear ribonucleoprotein A/B)
- ZFP42 (ZFP42 zinc finger protein)
- RBL2 (RB transcriptional corepressor like 2)
- DPPA3 (developmental pluripotency associated 3)
- JMJD1C (jumonji domain containing 1C)
- PIAS3 (protein inhibitor of activated STAT 3)
- SETSIP (SET like protein)
- TSPY3 (testis specific protein Y-linked 3)
- ZMIZ1 (zinc finger MIZ-type containing 1)
- MIS18A (MIS18 kinetochore protein A)
- BAZ2B (bromodomain adjacent to zinc finger domain 2B)
- TBR1 (T-box brain transcription factor 1)
- KAT7 (lysine acetyltransferase 7)
- TARDBP (TAR DNA binding protein)
- BRD4 (bromodomain containing 4)
- HNRNPD (heterogeneous nuclear ribonucleoprotein D)
- KDM4B (lysine demethylase 4B)
- SIN3B (SIN3 transcription regulator family member B)
- TRIM24 (tripartite motif containing 24)
- TSPY1 (testis specific protein Y-linked 1)
- TSPY9 (testis specific protein Y-linked 9)
- JARID2 (jumonji and AT-rich interaction domain containing 2)
- CHD1 (chromodomain helicase DNA binding protein 1)
- TSPYL4 (TSPY like 4)
- TSPY8 (testis specific protein Y-linked 8)
- RAD17 (RAD17 checkpoint clamp loader component)
- CHD8 (chromodomain helicase DNA binding protein 8)
- TSPYL1 (TSPY like 1)
- KDM5C (lysine demethylase 5C)
- SMARCAD1 (SNF2 related chromatin remodeling ATPase with DExD box 1)

Genes annotated directly: located in, IEA (40):
BASP1, BAZ1B, CALCOCO1, CALM3, CAPN2, EME1, ENC1, H1-2, H1-4, H1-6, H2AX, HES1, HMGA1, HMGA2, HMGN2, HMGN3, HMGN4, HMGN5, KAT2A, KAT2B, KIF22, MAEL, MBD1, MECP2, MED1,
MSH6, MYOCD, NIPBL, ORC2, PAWR, PBXIP1, PLK1, PLK2, POLE3, RAD21, RSF1, SETD3, SF3B1, SRF, UBR2

Genes annotated directly: located in, ISS; IEA (8):
UBE2B WDR43 MAGED1 SETD5 RIF1 PLCB1 CITED2 CHEK1

Genes annotated directly: is active in, IBA | located in, ISA (19):
- NR6A1 (nuclear receptor subfamily 6 group A member 1)
- TBX19 (T-box transcription factor 19)
- ESRRA (estrogen related receptor alpha)
- ESR2 (estrogen receptor 2)
- ESRRG (estrogen related receptor gamma)
- TBX20 (T-box transcription factor 20)
- TBX10 (T-box transcription factor 10)
- TBX18 (T-box transcription factor 18)
- TBX5 (T-box transcription factor 5)
- ESRRB (estrogen related receptor beta)
- TP73 (tumor protein p73)
- TBX1 (T-box transcription factor 1)
- TBX22 (T-box transcription factor 22)
- NR3C2 (nuclear receptor subfamily 3 group C member 2)
- TBX4 (T-box transcription factor 4)
- TBX15 (T-box transcription factor 15)
- NR3C1 (nuclear receptor subfamily 3 group C member 1)
- TBX3 (T-box transcription factor 3)
- TBX2 (T-box transcription factor 2)

Genes annotated directly: is active in, IEA (4):
- HDAC3 (histone deacetylase 3)
- NMNAT1 (nicotinamide nucleotide adenylyltransferase 1)
- PRKAA1 (protein kinase AMP-activated catalytic subunit alpha 1)
- ZNF143 (zinc finger protein 143)

Genes annotated directly: located in, IEA; ISA (16):
GATA4, ETV3, LHX3, STAT6, NHLH2, HNF1A, SOX10, SATB1, ISL1, PITX3, NFATC2, CREB1, NFE2L2, CEBPB, POU4F1, POU1F1

Genes annotated directly: located in, ISS; IEA; ISA (8):
NR4A1 PPARD RUNX3 ZBTB46 DLX5 MIXL1 MEF2A MYOD1

Genes annotated directly: located in, ISS (4):
- ANKRD31 (ankyrin repeat domain 31)
- HIC1 (HIC ZBTB transcriptional repressor 1)
- SCRT2 (scratch family transcriptional repressor 2)
- UBE2A (ubiquitin conjugating enzyme E2 A)

Shown not to apply (1):
- DBF4B (DBF4B-CDC7 kinase regulatory subunit): located in, IDA PMID:15668232

Complexes and other annotated entities (146):
- Polycomb repressive complex 1, RING2-PCGF4-CBX4-PHC2 variant: located in, NAS PMID:34680880
- Non-canonical polycomb repressive complex 1.3, RING2-YAF2-CKIIA2 variant: located in, NAS PMID:22325352
- Non-canonical polycomb repressive complex 1.5, RING2-RYBP-CKIIA1-A2 variant: located in, NAS PMID:22325352
- Muscle cell-specific SWI/SNF ATP-dependent chromatin remodeling complex, ACTL6B-ARID1B-SMARCA2 variant: located in, NAS PMID:12192000
- Polycomb repressive complex 1, RING1-PCGF4-CBX4-PHC3 variant: located in, NAS PMID:34680880
- Polycomb repressive complex 1, RING2-PCGF2-CBX6-PHC3 variant: located in, NAS PMID:34680880
- Non-canonical polycomb repressive complex 1.6, RING1-RYBP variant: located in, NAS PMID:22325352
- Polycomb repressive complex 1, RING2-PCGF2-CBX2-PHC2 variant: located in, NAS PMID:34680880
- Polycomb repressive complex 1, RING2-PCGF4-CBX8-PHC2 variant: located in, NAS PMID:34680880
- Non-canonical polycomb repressive complex 1.4, RING1-YAF2 variant: located in, NAS PMID:22325352
- Polycomb repressive complex 1, RING1-PCGF4-CBX4-PHC2 variant: located in, NAS PMID:34680880
- Non-canonical polycomb repressive complex 1.5, RING1-YAF2-CKIIA1 variant: located in, NAS PMID:22325352
- Neural progenitor-specific SWI/SNF ATP-dependent chromatin remodeling complex, ARID1A-SMARCA2 variant: located in, NAS PMID:12192000
- Non-canonical polycomb repressive complex 1.6, RING2-YAF2 variant: located in, NAS PMID:22325352
- Non-canonical polycomb repressive complex 1.5, RING1-YAF2-CKIIA1-A2 variant: located in, NAS PMID:22325352
- Polycomb repressive complex 1, RING1-PCGF2-CBX6-PHC2 variant: located in, NAS PMID:34680880
- Non-canonical polycomb repressive complex 1.3, RING2-YAF2-CKIIA1 variant: located in, NAS PMID:22325352
- Polycomb repressive complex 1, RING1-PCGF2-CBX8-PHC3 variant: located in, NAS PMID:34680880
- SWI/SNF ATP-dependent chromatin remodeling complex, ACTL6B-ARID1A-SMARCA2 variant: located in, NAS PMID:12192000
- Non-canonical polycomb repressive complex 1.5, RING1-RYBP-CKIIA1 variant: located in, NAS PMID:22325352
- SWI/SNF ATP-dependent chromatin remodeling complex, ACTL6A-ARID1A-SMARCA2 variant: located in, NAS PMID:12192000
- Brain-specific SWI/SNF ATP-dependent chromatin remodeling complex, ARID1B-SMARCA4 variant: located in, NAS PMID:12192000
- Non-canonical polycomb repressive complex 1.4, RING1-RYBP variant: located in, NAS PMID:22325352
- Brain-specific SWI/SNF ATP-dependent chromatin remodeling complex, ARID1B-SMARCA2 variant: located in, NAS PMID:12192000
- Polycomb repressive complex 1, RING1-PCGF4-CBX6-PHC1 variant: located in, NAS PMID:34680880
- Polycomb repressive complex 1, RING2-PCGF2-CBX7-PHC3 variant: located in, NAS PMID:34680880
- Non-canonical polycomb repressive complex 1.3, RING2-RYBP-CKIIA1-A2 variant: located in, NAS PMID:22325352
- Polycomb repressive complex 1, RING1-PCGF2-CBX6-PHC1 variant: located in, NAS PMID:34680880
- Non-canonical polycomb repressive complex 1.6, RING1-YAF2 variant: located in, NAS PMID:22325352
- Muscle cell-specific SWI/SNF ATP-dependent chromatin remodeling complex, ACTL6A-ARID1A-SMARCA2 variant: located in, NAS PMID:12192000
- Embryonic stem cell-specific SWI/SNF ATP-dependent chromatin remodeling complex: located in, NAS PMID:12192000
- Non-canonical polycomb repressive complex 1.1, RING2-PCGF1-YAF2 variant: located in, NAS PMID:22325352
- SWI/SNF ATP-dependent chromatin remodeling complex, ACTL6B-ARID1B-SMARCA2 variant: located in, NAS PMID:12192000
- SWI/SNF ATP-dependent chromatin remodeling complex, ACTL6B-ARID1B-SMARCA4 variant: located in, NAS PMID:12192000
- Fanconi anemia ID complex: located in, NAS PMID:19965384
- Polycomb repressive complex 1, RING1-PCGF2-CBX7-PHC2 variant: located in, NAS PMID:34680880
- GBAF (SWI/SNF) ATP-dependent chromatin remodeling complex, ACTL6B-BICRA-SMARCA2 variant: located in, NAS PMID:29374058
- Non-canonical polycomb repressive complex 1.3, RING2-RYBP-CKIIA1 variant: located in, NAS PMID:22325352
- Polycomb repressive complex 1, RING1-PCGF2-CBX4-PHC2 variant: located in, NAS PMID:34680880
- Non-canonical polycomb repressive complex 1.4, RNF2-RYBP variant: located in, NAS PMID:22325352
- Polycomb repressive complex 1, RING2-PCGF2-CBX8-PHC3 variant: located in, NAS PMID:34680880
- Polycomb repressive complex 1, RING1-PCGF4-CBX2-PHC2 variant: located in, NAS PMID:34680880
- GBAF (SWI/SNF) ATP-dependent chromatin remodeling complex, ACTL6B-BICRAL-SMARCA4 variant: located in, NAS PMID:29374058
- Polycomb repressive complex 1, RING1-PCGF4-CBX7-PHC1 variant: located in, NAS PMID:34680880
- Non-canonical polycomb repressive complex 1.5, RING1-RYBP-CKIIA1-A2 variant: located in, NAS PMID:22325352
- Polybromo-associated SWI/SNF ATP-dependent chromatin remodeling complex, ACTL6A variant: located in, NAS PMID:12192000
- Polycomb repressive complex 1, RING2-PCGF4-CBX7-PHC1 variant: located in, NAS PMID:34680880
- Muscle cell-specific SWI/SNF ATP-dependent chromatin remodeling complex, ACTL6B-ARID1A-SMARCA4 variant: located in, NAS PMID:12192000
- Polycomb repressive complex 1, RING1-PCGF4-CBX6-PHC2 variant: located in, NAS PMID:34680880
- Polycomb repressive complex 1, RING1-PCGF4-CBX6-PHC3 variant: located in, NAS PMID:34680880
- Polycomb repressive complex 1, RING2-PCGF4-CBX2-PHC2 variant: located in, NAS PMID:34680880
- Non-canonical polycomb repressive complex 1.3, RING2-RYBP-CKIIA2 variant: located in, NAS PMID:22325352
- Polycomb repressive complex 1, RING2-PCGF4-CBX4-PHC1 variant: located in, NAS PMID:34680880
- Muscle cell-specific SWI/SNF ATP-dependent chromatin remodeling complex, ACTL6A-ARID1A-SMARCA4 variant: located in, NAS PMID:12192000
- Polybromo-associated SWI/SNF ATP-dependent chromatin remodeling complex, ACTL6B variant: located in, NAS PMID:12192000
- Non-canonical polycomb repressive complex 1.2, RNF2-YAF2 variant: located in, NAS PMID:22325352
- Polycomb repressive complex 1, RING2-PCGF4-CBX2-PHC1 variant: located in, NAS PMID:34680880
- Muscle cell-specific SWI/SNF ATP-dependent chromatin remodeling complex, ACTL6B-ARID1A-SMARCA2 variant: located in, NAS PMID:12192000
- Non-canonical polycomb repressive complex 1.2, RNF2-RYBP variant: located in, NAS PMID:22325352
- Polycomb repressive complex 1, RING1-PCGF2-CBX7-PHC1 variant: located in, NAS PMID:34680880
- Non-canonical polycomb repressive complex 1.5, RING2-RYBP-CKIIA2 variant: located in, NAS PMID:22325352
- Polycomb repressive complex 1, RING2-PCGF4-CBX8-PHC1 variant: located in, NAS PMID:34680880
- Polycomb repressive complex 1, RING2-PCGF4-CBX8-PHC3 variant: located in, NAS PMID:34680880
- Polycomb repressive complex 1, RING2-PCGF4-CBX6-PHC3 variant: located in, NAS PMID:34680880
- Non-canonical polycomb repressive complex 1.3, RING1-RYBP-CKIIA1-A2 variant: located in, NAS PMID:22325352
- SET complex: located in, NAS PMID:16818237
- Polycomb repressive complex 1, RING1-PCGF2-CBX8-PHC1 variant: located in, NAS PMID:34680880
- Neuron-specific SWI/SNF ATP-dependent chromatin remodeling complex, ARID1A-SMARCA2 variant: located in, NAS PMID:12192000
- Non-canonical polycomb repressive complex 1.4, RNF2-YAF2 variant: located in, NAS PMID:22325352
- GBAF (SWI/SNF) ATP-dependent chromatin remodeling complex, ACTL6B-BICRA-SMARCA4 variant: located in, NAS PMID:29374058
- Fanconi anemia FANCM-FAAP24-MHF anchoring complex: located in, IDA PMID:20347429
- GBAF (SWI/SNF) ATP-dependent chromatin remodeling complex, ACTL6A-BICRA-SMARCA4 variant: located in, NAS PMID:29374058
- Polycomb repressive complex 1, RING1-PCGF4-CBX7-PHC2 variant: located in, NAS PMID:34680880
- Non-canonical polycomb repressive complex 1.3, RING1-RYBP-CKIIA2 variant: located in, NAS PMID:22325352
- Neural progenitor-specific SWI/SNF ATP-dependent chromatin remodeling complex, ARID1B-SMARCA2 variant: located in, NAS PMID:12192000
- Non-canonical polycomb repressive complex 1.3, RING2-YAF2-CKIIA1-A2 variant: located in, NAS PMID:22325352
- Polycomb repressive complex 1, RING2-PCGF2-CBX6-PHC2 variant: located in, NAS PMID:34680880
- Polycomb repressive complex 1, RING2-PCGF4-CBX7-PHC3 variant: located in, NAS PMID:34680880
- Polycomb repressive complex 1, RING2-PCGF4-CBX6-PHC2 variant: located in, NAS PMID:34680880
- Polycomb repressive complex 1, RING2-PCGF4-CBX6-PHC1 variant: located in, NAS PMID:34680880
- Muscle cell-specific SWI/SNF ATP-dependent chromatin remodeling complex, ACTL6A-ARID1B-SMARCA2 variant: located in, NAS PMID:12192000
- SWI/SNF ATP-dependent chromatin remodeling complex, ACTL6A-ARID1B-SMARCA4 variant: located in, NAS PMID:12192000
- Non-canonical polycomb repressive complex 1.3, RING1-YAF2-CKIIA2 variant: located in, NAS PMID:22325352
- Polycomb repressive complex 1, RING1-PCGF2-CBX4-PHC3 variant: located in, NAS PMID:34680880
- Polycomb repressive complex 1, RING2-PCGF4-CBX2-PHC3 variant: located in, NAS PMID:34680880
- Non-canonical polycomb repressive complex 1.5, RING1-RYBP-CKIIA2 variant: located in, NAS PMID:22325352
- Polycomb repressive complex 1, RING1-PCGF4-CBX8-PHC1 variant: located in, NAS PMID:34680880
- Polycomb repressive complex 1, RING2-PCGF2-CBX7-PHC1 variant: located in, NAS PMID:34680880
- Non-canonical polycomb repressive complex 1.1, RING1-PCGF1-YAF2 variant: located in, NAS PMID:22325352
- Polycomb repressive complex 1, RING2-PCGF4-CBX7-PHC2 variant: located in, NAS PMID:34680880
- Polycomb repressive complex 1, RING1-PCGF4-CBX8-PHC2 variant: located in, NAS PMID:34680880
- Brain-specific SWI/SNF ATP-dependent chromatin remodeling complex, ARID1A-SMARCA4 variant: located in, NAS PMID:12192000
- GBAF (SWI/SNF) ATP-dependent chromatin remodeling complex, ACTL6A-BICRAL-SMARCA2 variant: located in, NAS PMID:29374058
- Polycomb repressive complex 1, RING2-PCGF2-CBX2-PHC1 variant: located in, NAS PMID:34680880
- Polycomb repressive complex 1, RING1-PCGF2-CBX4-PHC1 variant: located in, NAS PMID:34680880
- Non-canonical polycomb repressive complex 1.3, RING1-YAF2-CKIIA1-A2 variant: located in, NAS PMID:22325352
- Non-canonical polycomb repressive complex 1.1, RING2-PCGF1-RYBP variant: located in, NAS PMID:22325352
- Polycomb repressive complex 1, RING1-PCGF2-CBX7-PHC3 variant: located in, NAS PMID:34680880
- Polycomb repressive complex 1, RING1-PCGF4-CBX4-PHC1 variant: located in, NAS PMID:34680880
- Muscle cell-specific SWI/SNF ATP-dependent chromatin remodeling complex, ACTL6B-ARID1B-SMARCA4 variant: located in, NAS PMID:12192000
- Polycomb repressive complex 1, RING1-PCGF2-CBX2-PHC1 variant: located in, NAS PMID:34680880
- Brain-specific SWI/SNF ATP-dependent chromatin remodeling complex, ARID1A-SMARCA2 variant: located in, NAS PMID:12192000
- Polycomb repressive complex 1, RING1-PCGF4-CBX7-PHC3 variant: located in, NAS PMID:34680880
- Non-canonical polycomb repressive complex 1.5, RING1-YAF2-CKIIA2 variant: located in, NAS PMID:22325352
- GBAF (SWI/SNF) ATP-dependent chromatin remodeling complex, ACTL6A-BICRAL-SMARCA4 variant: located in, NAS PMID:29374058
- SWI/SNF ATP-dependent chromatin remodeling complex, ACTL6B-ARID1A-SMARCA4 variant: located in, NAS PMID:12192000
- SWI/SNF ATP-dependent chromatin remodeling complex, ACTL6A-ARID1B-SMARCA2 variant: located in, NAS PMID:12192000
- Polycomb repressive complex 1, RING2-PCGF4-CBX4-PHC3 variant: located in, NAS PMID:34680880
- Non-canonical polycomb repressive complex 1.6, RING2-RYBP variant: located in, NAS PMID:22325352
- Polycomb repressive complex 1, RING1-PCGF2-CBX6-PHC3 variant: located in, NAS PMID:34680880
- Non-canonical polycomb repressive complex 1.1, RING1-PCGF1-RYBP variant: located in, NAS PMID:22325352
- Non-canonical polycomb repressive complex 1.5, RING2-RYBP-CKIIA1 variant: located in, NAS PMID:22325352
- GBAF (SWI/SNF) ATP-dependent chromatin remodeling complex, ACTL6B-BICRAL-SMARCA2 variant: located in, NAS PMID:29374058
- Polycomb repressive complex 1, RING1-PCGF2-CBX2-PHC3 variant: located in, NAS PMID:34680880
- Polycomb repressive complex 1, RING1-PCGF4-CBX2-PHC1 variant: located in, NAS PMID:34680880
- Neuron-specific SWI/SNF ATP-dependent chromatin remodeling complex, ARID1A-SMARCA4 variant: located in, NAS PMID:12192000
- Polycomb repressive complex 1, RING2-PCGF2-CBX8-PHC2 variant: located in, NAS PMID:34680880
- Polycomb repressive complex 1, RING2-PCGF2-CBX4-PHC3 variant: located in, NAS PMID:34680880
- Shieldin complex: located in, NAS PMID:29656893
- Non-canonical polycomb repressive complex 1.3, RING1-RYBP-CKIIA1 variant: located in, NAS PMID:22325352
- Polycomb repressive complex 1, RING1-PCGF4-CBX2-PHC3 variant: located in, NAS PMID:34680880
- Chromatin assembly factor 1 complex: located in, IDA PMID:9614144
- Non-canonical polycomb repressive complex 1.2, RING1-YAF2 variant: located in, NAS PMID:22325352
- Non-canonical polycomb repressive complex 1.5, RING2-YAF2-CKIIA1-A2 variant: located in, NAS PMID:22325352
- Polycomb repressive complex 1, RING1-PCGF2-CBX8-PHC2 variant: located in, NAS PMID:34680880
- Neural progenitor-specific SWI/SNF ATP-dependent chromatin remodeling complex, ARID1A-SMARCA4 variant: located in, NAS PMID:12192000
- Non-canonical polycomb repressive complex 1.5, RING2-YAF2-CKIIA1 variant: located in, NAS PMID:22325352
- GBAF (SWI/SNF) ATP-dependent chromatin remodeling complex, ACTL6A-BICRA-SMARCA2 variant: located in, NAS PMID:29374058
- Polycomb repressive complex 1, RING2-PCGF2-CBX2-PHC3 variant: located in, NAS PMID:34680880
- Polycomb repressive complex 1, RING2-PCGF2-CBX7-PHC2 variant: located in, NAS PMID:34680880
- Neuron-specific SWI/SNF ATP-dependent chromatin remodeling complex, ARID1B-SMARCA2 variant: located in, NAS PMID:12192000
- Fanconi anemia ubiquitin ligase complex: located in, IDA PMID:22343915
- Polycomb repressive complex 1, RING2-PCGF2-CBX8-PHC1 variant: located in, NAS PMID:34680880
- Polycomb repressive complex 1, RING1-PCGF4-CBX8-PHC3 variant: located in, NAS PMID:34680880
- PPP4C-PPP4R2-PPP4R3B protein phosphatase 4 complex: located in, IDA PMID:18614045
- Polycomb repressive complex 1, RING1-PCGF2-CBX2-PHC2 variant: located in, NAS PMID:34680880
- Polycomb repressive complex 1, RING2-PCGF2-CBX4-PHC2 variant: located in, NAS PMID:34680880
- Neuron-specific SWI/SNF ATP-dependent chromatin remodeling complex, ARID1B-SMARCA4 variant: located in, NAS PMID:12192000
- Non-canonical polycomb repressive complex 1.5, RING2-YAF2-CKIIA2 variant: located in, NAS PMID:22325352
- Polycomb repressive complex 1, RING2-PCGF2-CBX4-PHC1 variant: located in, NAS PMID:34680880
- Non-canonical polycomb repressive complex 1.2, RING1-RYBP variant: located in, NAS PMID:22325352
- Non-canonical polycomb repressive complex 1.3, RING1-YAF2-CKIIA1 variant: located in, NAS PMID:22325352
- Muscle cell-specific SWI/SNF ATP-dependent chromatin remodeling complex, ACTL6A-ARID1B-SMARCA4 variant: located in, NAS PMID:12192000
- Polycomb repressive complex 1, RING2-PCGF2-CBX6-PHC1 variant: located in, NAS PMID:34680880
- Neural progenitor-specific SWI/SNF ATP-dependent chromatin remodeling complex, ARID1B-SMARCA4 variant: located in, NAS PMID:12192000
- SWI/SNF ATP-dependent chromatin remodeling complex, ACTL6A-ARID1A-SMARCA4 variant: located in, NAS PMID:12192000

Further genes annotated to more specific terms (263):
DHX9, ZBTB18, PELP1, SUPT7L, MTA1, H2AC1, DMAP1, CENPA, KANSL3, KAT8, DEK, H2BW1, TADA3, ANAPC7, ING1, TRNP1, H2AL3, H2AP, H2BC9, DDX21, INO80E, SRSF2, POTEI, CECR2, TONSL,
SUPT20HL1, ING3, RRP8, JADE1, BCL11B, SF3B3, ATRX, SGF29, NCR1, RBBP7, KANSL1, H2BC13, YEATS2, H2BN1, TAF7, TFPT, NSMF, H2AB1, LRWD1, TNP1, DNMT1, ACTR5, YEATS4, H2BC5, H2BC10,
RRP1B, ACTR6, SKIC8, RNF40, SUPT20HL2, ACTBL2, ACTG1, H2AC7, DNMT3A, BCL11A, ID2, H2BC11, EPC2, SWI5, NOP53, H2AZ1, SUPT16H, XIST, H3Y2, TNP2, TADA2B, MSL3, INO80B, EPC1, ASB7,
H2BC3, BACC1, SPHK2, TAF6, BRMS1L, MBTD1, H2BW2, CENPC, MYBBP1A, H2AJ, H2BC14, ING5, DR1, ATXN7, H2BC1, H2BC12L, INO80C, H3-7, PHF20, TAF6L, TAF5L, EED, PHF20L1, ERCC6, UBA1,
SAP30, ING2, BAZ2A, SINHCAF, ALKBH1, VPS72, ATXN7L3, BRD1, RUVBL1, ICE1, EZH1, H2BK1, CHRAC1, KANSL2, H2AC25, NFRKB, POTEKP, H3-4, NUFIP1, CFDP1, H2BC21, TADA2A, POTEJ, TAF12, SKIC3,
CDK2AP2, H2AC20, H3Y1, H2AB2, UHRF2, H2BC26, HP1BP3, MYO1C, PRM1, H2BC18, WDR76, TAF9, POLE4, ELL, MCRS1, PSIP1, MSL3B, ACTL8, MSL1, SUZ12, EP400P1, BRMS1, SALL1, KANSL1L, G2E3,
H3C13, SAP130, IKZF1, SS18L1, RUVBL2, SLF1, POTEE, INCENP, POTEF, BRPF3, TAF2, CNOT12, ARID4A, MORF4L2, BEND3, SSRP1, TASOR, SIRT2, H3-3A, CPSF6, UBE2U, CTR9, SAP30L, TCP1, ACTR8,
BCAS3, H2BC20P, ICE2, PADI2, ING4, H2AC18, H1-8, H2AC6, EXOSC5, JADE2, DDX6, EP400, H1-9P, TADA1, MEAF6, H2AC4, ENY2, KMT5C, SUPT20H, H2AC21, HCFC1, H2AC12, FLYWCH1, ANP32E, CDKN2A,
AFF4, H4C1, H2BC17, ZZZ3, BRPF1, SHPRH, LUZP1, GATAD2A, BRD8, H2AL1Q, MORC2, SFR1, USP22, BAZ1A, EXOSC10, JADE3, CBX5, CENPB, H2BC19P, SF3B5, MTA3, ARID4B, SUDS3, HMGXB4, SALL4,
H3-5, EXOSC4, H2AZ2, RNF20, WDR5, H2BC12, TAF10, TET1, MORF4L1, YY1AP1, SNAI1, MRGBP, MBIP, UCHL5, H2AC11, RBMX, TOP2B, OGT, SUPT3H, H2BC15, MAP3K7, INO80, EXOSC3, TAF9B, SRCAP,
ANKRD2, NCAPD3, INO80D, ZNF512, PHF12, HELLS, ZNHIT1, KAT14, DNMT3L, H2AC14, H1-10, TRRAP, MMS22L

Identifier: GO:0000785
Parent terms: is a cellular anatomical structure; part of chromosome
Child terms with annotated genes: histone acetyltransferase complex (100); nucleosome (98); euchromatin (59); heterochromatin (90); perichromatin fibrils (7); nucleolar chromatin (1); Swi5-Sfr1 complex (2); HULC complex (5); Set3 complex (2); FACT complex (4); dosage compensation complex (1); CENP-A containing chromatin (5); Rpd3L-Expanded complex (2); SWI/SNF superfamily-type complex (96); Sin3-type complex (22)
